microRNA set: Lysine degradation
Species: Gallus gallus
Database: miEAA, KEGG mature

microRNAs (1):
gga-miR-138-5p
